GO term: S-methyl-5-thioadenosine phosphorylase activity
Species: Aspergillus nidulans FGSC A4
Database: Gene Ontology annotations
Description: Catalysis of the reaction: 5'-methylthioadenosine + phosphate = adenine + 5-methylthio-D-ribose 1-phosphate.
Identifier: GO:0017061
Synonyms: 5'-methylthioadenosine phosphorylase activity
Parent terms: is a purine-nucleoside phosphorylase activity
Aspect: molecular function
Evidence codes: IBA biological aspect of ancestor; IEA electronic annotation

Genes annotated directly (1):
- AN10230: enables, IBA; IEA
